Disease: arteriosclerosis
Species: Homo sapiens
Database: Rat Genome Database disease ontology annotations
Description: An artery disease that is characterized by a thickening and hardening of arterial walls in the arteries.
Identifier: DOID:2349
Synonyms: arterioscleroses; ARTERIOSCLEROSIS DISORDER; arteriosclerotic vascular disease
Parent terms: is a artery disease; is a Arterial Occlusive Diseases
Child terms with annotated genes: Schimke immuno-osseous dysplasia (1); intracranial arteriosclerosis (68); arteriosclerotic cardiovascular disease (216); coronary artery disease (617); intermittent claudication (12); arteriosclerosis obliterans (2); arteriolosclerosis (1)
Further genes annotated only to more specific terms: 689
Evidence codes: EXP inferred from experiment; IAGP association of genotype and phenotype; IDA direct assay; IEA electronic annotation; IEP expression pattern; IMP mutant phenotype; ISO sequence orthology; TAS traceable author statement

Genes annotated directly (107):
- ABCG5 (ATP binding cassette subfamily G member 5): susceptibility, IAGP PMID:11099417
- ABCG8 (ATP binding cassette subfamily G member 8): susceptibility, IAGP PMID:11099417
- ACAT1 (acetyl-CoA acetyltransferase 1): IEP PMID:15961705
- ACAT2 (acetyl-CoA acetyltransferase 2): ISO PMID:16675724
- AIF1 (allograft inflammatory factor 1): ISO PMID:18204784
- AKR1B1 (aldo-keto reductase family 1 member B): IDA PMID:16127462
- ALDH3A1 (aldehyde dehydrogenase 3 family member A1): IDA PMID:3949078
- ALOX5 (arachidonate 5-lipoxygenase): IAGP PMID:14702425; TAS PMID:14702425; IEA from GAD PMID:15118671
- ALOX5AP (arachidonate 5-lipoxygenase activating protein): IEP PMID:18258817; ISO PMID:17379835
- ALPL (alkaline phosphatase, biomineralization associated): IEP PMID:17010978
- APOA1 (apolipoprotein A1): IEA from GAD PMID:15118671 | treatment, ISO PMID:20639628
- APOB (apolipoprotein B): IMP PMID:19260948
- APOE (apolipoprotein E): EXP from CTD PMID:17118406
- APOH (apolipoprotein H): IEP PMID:6613192
- ATM (ATM serine/threonine kinase): susceptibility, ISO PMID:15863839
- B2M (beta-2-microglobulin): IEP PMID:16221094
- CCL2 (C-C motif chemokine ligand 2): ISO PMID:18093596
- CCL5 (C-C motif chemokine ligand 5): ISO PMID:14656931; ISO PMID:16259780; ISO PMID:19752857
- CCR5 (C-C motif chemokine receptor 5): ISO PMID:17138939
- CD36 (CD36 molecule (CD36 blood group)): severity, IEP PMID:18723424
- CDH13 (cadherin 13): IEP PMID:11326751
- CHI3L1 (chitinase 3 like 1): IEP PMID:10073974
- CX3CR1 (C-X3-C motif chemokine receptor 1): ISO PMID:12600915
- DUSP1 (dual specificity phosphatase 1): ISO PMID:15242861
- EGR1 (early growth response 1): IEP PMID:10712437; ISO PMID:14670837; ISO PMID:21099169
- ESR1 (estrogen receptor 1): IAGP PMID:17903303
- F13A1 (coagulation factor XIII A chain): IAGP PMID:11941274
- F7 (coagulation factor VII): severity, IEP PMID:9569183
- FBLN5 (fibulin 5): ISO PMID:10428823
- FURIN (furin, paired basic amino acid cleaving enzyme): IEP PMID:15756593
- GATA2 (GATA binding protein 2): EXP from CTD PMID:28569748
- GPX1 (glutathione peroxidase 1): ISO PMID:17420349
- GSTA4 (glutathione S-transferase alpha 4): EXP from CTD PMID:15064094
- HGF (hepatocyte growth factor): severity, IEP PMID:9350587
- HMOX1 (heme oxygenase 1): ISO PMID:12958201
- HP (haptoglobin): ISO PMID:17068284 | susceptibility, IAGP PMID:8228210
- HSPD1 (heat shock protein family D (Hsp60) member 1): IDA PMID:17070529
- ICAM1 (intercellular adhesion molecule 1): EXP from CTD PMID:28569748
- ICOS (inducible T cell costimulator): ISO PMID:17060381
- IFNGR1 (interferon gamma receptor 1): IEP PMID:20655098
- IGF1 (insulin like growth factor 1): IEP PMID:15625284
- IGFBP3 (insulin like growth factor binding protein 3): IEP PMID:15625284
- IL10 (interleukin 10): ISO PMID:12765335 | susceptibility, IAGP PMID:16523426
- IL15 (interleukin 15): IEP PMID:11485899
- IL18BP (interleukin 18 binding protein): ISO PMID:11577031
- IL1B (interleukin 1 beta): IEP PMID:17189873; ISO PMID:17132885 | susceptibility, IAGP PMID:17213232
- IL6ST (interleukin 6 cytokine family signal transducer): ISO PMID:17664290 | susceptibility, IAGP PMID:17664290
- ITGA1 (integrin subunit alpha 1): ISO PMID:15976328
- ITGA2 (integrin subunit alpha 2): susceptibility, IAGP PMID:11978651
- ITGA7 (integrin subunit alpha 7): ISO PMID:14988073
- ITGB3 (integrin subunit beta 3): ISO PMID:12746502
- KDR (kinase insert domain receptor): IEP PMID:16873710; ISO PMID:15665766
- KL (klotho): EXP from CTD PMID:9363890; ISO PMID:9363890
- LCAT (lecithin-cholesterol acyltransferase): ISO PMID:11809774 | susceptibility, IAGP PMID:12673583
- LDLR (low density lipoprotein receptor): IDA PMID:12969990
- LEPR (leptin receptor): IEP PMID:11460888
- LIPE (lipase E, hormone sensitive type): IEP PMID:10729384
- LIPG (lipase G, endothelial type): ISO PMID:15304490
- LMNA (lamin A/C): ISO PMID:16620292
- LOX (lysyl oxidase): ISO PMID:24127
- LRP1 (LDL receptor related protein 1): ISO PMID:14739216 | susceptibility, ISO PMID:17303763
- LTA (lymphotoxin alpha): ISO PMID:11809756
- LTB4R (leukotriene B4 receptor): ISO PMID:16043658
- MAP3K7 (mitogen-activated protein kinase kinase kinase 7): ameliorates, ISO PMID:35078016
- MAPK9 (mitogen-activated protein kinase 9): ISO PMID:15567863
- MET (MET proto-oncogene, receptor tyrosine kinase): IEP PMID:17405187
- MGP (matrix Gla protein): IDA PMID:8200973
- MIF (macrophage migration inhibitory factor): ISO PMID:17435771
- MMP1 (matrix metallopeptidase 1): IDA PMID:15621056
- MMP12 (matrix metallopeptidase 12): IDA PMID:15073384; ISO PMID:16221765
- MMP13 (matrix metallopeptidase 13): ISO PMID:16230484 | susceptibility, IAGP PMID:12392760
- MMP14 (matrix metallopeptidase 14): IEP PMID:10731924; IEP PMID:12526080
- MMP2 (matrix metallopeptidase 2): IDA PMID:12526080
- MMP3 (matrix metallopeptidase 3): IAGP PMID:15823277
- MMP9 (matrix metallopeptidase 9): IAGP PMID:15823277; ISO PMID:16317521
- MSR1 (macrophage scavenger receptor 1): IMP PMID:14664792; ISO PMID:15567863; ISO PMID:9069289
- NDUFS6 (NADH:ubiquinone oxidoreductase subunit S6): ISO PMID:16620292
- NFKBIA (NFKB inhibitor alpha): EXP from CTD PMID:28569748
- NME2 (NME/NM23 nucleoside diphosphate kinase 2): IEP PMID:17272673
- NOS1 (nitric oxide synthase 1): ISO PMID:16627802
- NOS3 (nitric oxide synthase 3): EXP from CTD PMID:14736551
- NOTCH4 (notch receptor 4): IEP PMID:18802018
- NPC1L1 (NPC1 like intracellular cholesterol transporter 1): ISO PMID:17218600
- NPPC (natriuretic peptide C): IEP PMID:8989116
- NPY (neuropeptide Y): IAGP PMID:11689216
- P2RY12 (purinergic receptor P2Y12): ISO PMID:19295309
- PAPPA (pappalysin 1): IEP PMID:16614002; ISO PMID:17510462
- PLA2G15 (phospholipase A2 group XV): ISO PMID:15781238
- PON1 (paraoxonase 1): IMP PMID:16627808
- PPARG (peroxisome proliferator activated receptor gamma): treatment, ISO PMID:15967870
- PRDX6 (peroxiredoxin 6): ISO PMID:15488866
- PTGDS (prostaglandin D2 synthase): susceptibility, ISO PMID:15970590
- PTGER4 (prostaglandin E receptor 4): IAGP PMID:16020747
- PTGS2 (prostaglandin-endoperoxide synthase 2): IAGP PMID:16458279 | resistance, ISO PMID:17643885 | severity, ISO PMID:17643885
- RELA (RELA proto-oncogene, NF-kB subunit): ISO PMID:18637019
- SENP1 (SUMO specific peptidase 1): EXP from CTD PMID:28569748
- SERPINA1 (serpin family A member 1): EXP from CTD PMID:12692006 | disease progression, IAGP PMID:12692006
- SOAT2 (sterol O-acyltransferase 2): susceptibility, ISO PMID:17431188
- TBXAS1 (thromboxane A synthase 1): ISO PMID:11331452
- TGFB1 (transforming growth factor beta 1): IEP PMID:16733295
- TGFBR2 (transforming growth factor beta receptor 2): IEP PMID:16733295
- TLR4 (toll like receptor 4): susceptibility, IAGP PMID:16890863
- TNFRSF14 (TNF receptor superfamily member 14): IEP PMID:11742877
- TNFRSF1A (TNF receptor superfamily member 1A): susceptibility, ISO PMID:17442899
- TNFSF10 (TNF superfamily member 10): IMP PMID:17000905
- VCAM1 (vascular cell adhesion molecule 1): EXP from CTD PMID:28569748
- VLDLR (very low density lipoprotein receptor): ISO PMID:10985956
